Gene list: intestinal epithelial cell development (GO:0060576)
Species: Drosophila melanogaster
Database: FlyEnrichr library GO Biological Process GeneRIF Predicted zscore
Set type: genes predicted for the term from their co-expression with genes already linked to it

Genes (79):
sd ci trn Polr2A mew dia ed fra Lrrk bowl PDZ-GEF Wnt5 Cirl mask mbc Fas3 tkv wnd scrib par-1 shg PlexB Ptp4E Taf1 Inx2
DIP2 Itpr ihog salm Sos Nrx-IV Kdm2 fz2 Gli Tollo Dys trio Inx3 Slik sinu Egfr mys wg ptc Ada2a N gig tara jing robo2
ft Rok ec kuz PlexA disp EcR zfh2 shn Fak pod1 kug l(2)gl fj rols uif zip kto Src42A Traf4 spen rno Pcf11 18w klar
nkd enok unc-5 Dhc64C
